Organism: Mus musculus
Source: RegNetwork

Targets (9):
Junb, Mapkapk2, Stat2, Cul4a, Ywhab, Btg2, Dusp1, Tnf, Nfkbiz

Regulator: Zfp36 (zinc finger protein 36)
